Organism: Homo sapiens
Source: Enrichr library Rummagene signatures
Set type: gene sets mined from supplementary tables of open-access papers
Resource: https://rummagene.com/

Labelled down (1921):
VMP1, RAD51, NSD1, UTP18, ECE1, RPL30, NAV3, MAP4K5, AGPAT5, MYO10, MLH3, REV1, SBF2, CBFA2T2, LYAR, SACM1L, RALBP1, TRIM37, DNAJC5, TRPC1, FAM114A1, DOCK5, ENOPH1, RPTOR, HK1,
RSF1, RMDN1, HPS4, ATP6AP2, STIL, NOP14, PXN, SLC43A2, ZFYVE26, ZNF346, COA8, GTF3C6, FOCAD, CCDC30, CSNK1G3, YTHDF1, RILPL1, YBX1, TNKS2, ABCD3, ZNF516, NPEPPS, EPS8, SLC38A9, POM121,
FAM76A, WDR43, USP12, SRRM1, GTF2IRD2, MARK3, MID2, JMJD1C, IGF2BP2, DNAJC10, TP53BP1, CEP72, ALDH3A2, CARD10, FARP2, MUC4, SERINC5, KHDC1L, DMXL1, SMYD3, AEBP2, DCAF5, RPS6KB1, CSNK1A1, GMDS,
STT3B, ODF2L, PAPOLA, UBR2, MCM6, WNK1, MED1, CIRBP, KLHL3, MCU, HACE1, ZKSCAN1, DIAPH2, EIF3B, STRBP, AHSA1, P4HA1, BLTP2, FMN1, PGAP3, ZNF217, LYN, RBM6, AKAP10, PCBP2,
USP34, MED13, UHRF1, KIF4B, CPNE3, GNL3, EML4, SLC9A6, USP9X, CDK14, TPRG1, WDR37, NCBP1, RELL1, GNE, ABCC4, NUP35, MIB1, C3, STK33, ATP2B4, AURKA, ZDHHC9, DNAH7, EIF4G3,
RIPK1, MAP2K4, RUFY3, PMS1, CDC14C, QTRT2, CORO1C, USP8, TMEM161B, TSLIG1, ZNF532, PPRC1, APLF, SQSTM1, HIBADH, TMEM67, YWHAQ, TOPBP1, NIPBL, LMO7, USP6, GCLC, FCHO2, CTBP1, N4BP1,
TMEM59, CDKL5, TOGARAM1, NCOA1, RNF213, DOCK3, GUSB, RCCD1, PHEX, ZSWIM6, RUSC2, CNOT10, SUMF1, EVI5, ATG4C, MGAT5, AHI1, SIRT1, EEFSEC, KIF23, SH3RF1, UVRAG, MUC16, RBX1, CCNYL3,
RAB6C, KIF14, ASXL1, CAAP1, DCAF17, CRCP, PPP4R1, BCAS3, LSM14A, TMOD3, PHACTR4, SRPK1, TERF2, MED24, TIA1, MBD2, ZFC3H1, CHEK2, HIPK2, MEMO1, RAD23B, TMCC1, GPATCH2L, ZNFX1, PTPN2,
CEP135, PRMT5, CERCAM, CDH3, RBBP8, ERCC6L2, NFXL1, ZC3H13, RNF149, BMS1, SPEN, DPP8, PUS7, CSF2RA, USP15, RAD51C, RHEB, GTF2I, DEF6, ZFR, TENT4A, COG5, TSLIG3B, PTPRR, ZZZ3,
DENND4A, SEC22A, PCLO, TXNRD1, CDC42BPA, GAS2L3, STAG1, LARP1, EPCAM, RBMS2, PLAC8, LYST, BTBD7, PDPK1, WSB1, VPS13A, MSH3, INTS4, CNOT1, ZC3HC1, RHBDD1, TJP1, GPATCH8, PYCR2, UBE2V2,
INTS7, TBC1D19, LGR4, CFAP251, PDIA4, RTF1, WDTC1, CHD6, CD8A, DPYD, NF2, EIF2AK4, DOCK10, ABCG2, IFT140, RAP1BL, ABCA1, ATP2A3, PLS3, CREB1, DNHD1, NRIP1, EMSY, MND1, CIAO1,
SCLT1, GLIS2, SARNP, ICA1, CLCN7, ZZEF1, DHX37, ZMPSTE24, NUSAP1, DNAL1, DCAF6, NDST1, PHLDB2, HDAC8, DCBLD1, SFPQ, CYP20A1, GALK2, STAG2, SEC63, SPOCK1, ZCCHC7, AP4S1, CTAGE15, BMAL2,
UIMC1, CLIP2, CENPF, SHANK2, NOTCH3, PIP5K1A, NOL10, NRF1, RALGAPA1, AGRN, MELK, MTCL1, PRKAR1B, CTSB, GCLM, FASTKD1, RSU1, ATP2B1, CDC5L, ORC2, NSUN3, MAP7, INTS8, NCAPH, DYNC2H1,
ANKIB1, PPM1D, ARHGAP10, DNM1L, TMC7, TTBK2, SLC33A1, ARL3, ABI1, PDK1, BARD1, GKAP1, SEC62, TLK1, ZNF670, ANAPC5, TOMM70, TMPO, SPAG16, KLHL20, GBF1, CSPP1, SRCAP, STXBP4, SLC38A7,
SPEG, HPRT1, PRKDC, REXO5, IFT80, AXIN1, SBNO1, KDM5B, STRN3, PUM2, MAD1L1, TRRAP, WDR20, RAVER2, LDLRAD3, MTR, RIC8B, POC1B, BPTF, GOLIM4, EEF1AKMT1, SNRK, ACSF3, CWC27, KLHL24,
TRPM7, EXOC1, NBEA, TRAPPC12, SATB2, ITGB8, SLC41A2, CTCF, GFM1, MSANTD3, PCNX2, ESRP1, RARS1, BBX, FAF2, NAB1, CDK5RAP2, YAF2, CELSR1, XPO6, TBK1, KDM7A, NAA25, ZNF438, CEP78,
ZFX, TNIP1, ESCO2, CCNB1IP1, RNPS1, MAP3K7, ZFYVE16, XPO5, MTG2, STARD3NL, AGTPBP1, EYA1, PI4KA, CLOCK, NDC1, ZNF398, PPFIA1, TPST1, MAP3K1, TFG, UBR1, HSPA4, ATM, USP37, PTPRA,
HSD17B4, SUN2, LUC7L, ABCB9, ANLN, ANKRD17, UBE2Z, ATP1A1, RAPGEF5, PTPRF, MSH6, TTC17, ASH1L, WDPCP, ADK, HNRNPA3, OGT, PATL1, RFX1, LCLAT1, PRR14L, NUP188, RHOBTB3, CCDC7, PHF6,
RUNX1, NBAS, XRCC5, KDM4C, IFT52, IFT46, ITGB6, BRIP1, GRHL1, SIPA1L3, ARIH1, CAMLG, NRDC, UBE2F, DPP9, ABAT, FBXL2, POM121C, HAGH, FERMT2, FMNL2, SMCHD1, PRKRIP1, POLQ, PPP3CC,
BUB1, HIF1A, RNF217, PHF20, CLN3, CPAP, ARHGAP32, CSDE1, PARN, BAZ1B, BLTP1, SMC4, OSBPL9, TIMM23, DHTKD1, TSEN2, PPIA, CARM1, NUDCD1, ME1, MAP4, VPS53, TFRC, PGD, GINS1,
SLX9, TTLL7, GCAT, CEP290, THAP4, FNDC3B, KIAA0586, RALB, NLRP2, XIAP, PCNX1, RABEPK, SLC15A4, NAALADL2, TAF9, RBM26, DMAC2L, NAP1L1, LRRFIP2, BRAF, EIF2S3, VWA8, SENP5, SENP7, DDX55,
FKBP8, BRWD1, IQCE, ARHGEF7, GRHL2, RBM4, ABHD17B, VPS54, BTBD10, NADK, SIPA1L1, PRRC2C, RNF34, UAP1, TEX2, CNST, TK2, EMC1, MARK4, TUBGCP5, UBA2, BCR, CCZ1B, PTPRK, PSMC3,
LAMC2, GNAQ, FOXK2, CIT, ALG13, SERBP1, CCT4, TAF2, RIGI, GLYR1, AMOTL1, IMMP1L, SIPA1L2, ERI3, GPD1L, B3GALNT2, KLHL8, TRNT1, SECISBP2L, GAK, ZNF148, FANCM, BNIP2, MTX2, MOB1A,
LANCL2, CEPT1, GABBR2, ZDHHC17, REPS1, NUP155, OXNAD1, FRA10AC1, ZNF212, PLEKHA5, ARHGAP12, BDP1, ERC1, COP1, NFU1, TNPO3, DDX46, ARMH3, GDAP2, CTAGE8, ANAPC7, TBC1D5, ARIH2, TNRC18, RNGTT,
GNPTAB, PHF12, SYCP2L, CDC14B, MYH10, CPEB4, MRPL42, CDC123, ALCAM, PUM1, RPRD1B, ITPR2, KMT2E, R3HDM1, ARNT, ST7L, RPS6KA1, INTS10, ASPM, SLC30A6, RBL1, CIZ1, SETX, SWT1, TAX1BP1,
LMBR1, UBE4A, D2HGDH, GOLM2, SORBS1, DNAJB6, DHX33, NIPSNAP2, PRDM2, USP25, UBR3, EPB41L5, WDHD1, RALGAPA2, CDH1, CD109, SGF29, TARS1, PSEN1, KPNB1, PRELID2, ATP9A, RAD54B, CLASP1, DNAJC13,
DOCK1, PRKAA1, ARID3A, COL4A4, FAF1, TCERG1, AP4E1, USP5, HERC3, ANKHD1, RAPGEF6, GABPB1, MGLL, GNAI3, CDK19, MCCC1, CEP70, ANKRD12, TBCD, RPAP3, AFDN, KIF11, PPP6R3, ITPR3, FNIP1,
NSD2, ROCK1, SKIL, PFKP, SOX13, BCAR3, UGGT2, NASP, TNS3, ERCC6, SREK1, BROX, LAPTM4B, PPP3CB, MLLT3, NDUFV1, STAU2, DHX16, CSRNP2, SNX6, DOCK7, UNG, SH3GLB1, PDE4DIP, CARF,
RAB23, SIN3B, ARL6IP1, NUP205, SOS2, DDX19A, POLA1, REEP3, TRPS1, DNAAF5, POLR3A, OPHN1, LIN54, RDX, PDPR, ANO1, DMTF1, KNTC1, SEMA4B, ASPH, NT5C2, RBM27, STX18, CLEC16A, AGO2,
CCNI, CLCN6, KPNA3, OAT, TRIP10, LPP, USP33, SMC6, SCFD1, AP1M2, SFXN1, AGBL5, ENC1, PANK3, HLTF, CPEB3, GALNT2, YJU2B, BRD1, AGAP1, MYO9B, TRIP12, NPHP4, CSGALNACT1, FGD4,
DHRSX, ANKRD10, KRT7, CTNNB1, RALGPS1, PIK3C2A, TNPO2, DRC8, ARID1B, RCAN3, EPHB2, BICD1, SLF1, TEAD2, ATXN2, ABI2, ITSN2, RNF41, G3BP1, PRMT3, SPAG9, PSMD1, RAB6D, WDR59, ARFGAP3,
KCTD3, FUT8, FYTTD1, SLC23A2, MAN1A2, ARHGEF12, ABCC3, VPS8, CUL3, KHDC1, ORC5, NT5C3A, TTLL5, WDR70, PTCD3, SEPTIN10, PAK2, KIF20B, ITSN1, WASHC2C, PLK4, ASAP1, OSBPL2, ATOSA, DUS2,
SNX27, DAZAP1, STK39, ATP13A3, PRC1, NLRP7, NPAT, SLC12A7, MASTL, UBE2J2, TRERF1, GRB10, FSTL5, ABL2, TANC2, UBAP2L, FUBP1, RAB28, SMC1A, ZGRF1, MED13L, ABCB7, TDRD3, PSME4, NMI,
ZBTB1, CWF19L1, PEDS1-UBE2V1, HIBCH, PPIL4, CRAMP1, CUL2, BIRC6, DSN1, HDAC5, SPG11, USP32, WWP1, DLGAP5, SMTN, TM7SF3, ATP11B, ABCC1, ATXN1, STK3, MBP, CCDC134, CNOT3, VMA12, TMEM38B,
SESN2, KIF1B, SCAF11, ZNF652, TRIM25, MRPL30, RUFY2, RBM41, TICRR, CELF1, CDC37L1, BBOF1, TSGA10, BBS9, KHDRBS1, GOLM1, RAD54L2, SETD2, EXO1, LIG1, TMEM260, MYO5C, AFAP1L2, NCOR1, PHLPP1,
KLC1, SMAD2, CSNK2A2, NUP43, KIF27, MAP3K4, MTDH, FKBP15, NF1, PPA1, UBLCP1, OBSCN, HERC1, EXOC4, BAZ1A, RAB2A, KLHL5, SKA3, TMEM268, ZFAT, PTPN11, HMGCL, CRTC1, YTHDC2, STK38,
DDRGK1, WNT7A, MINDY3, SHANK3, SYNE2, LIPH, SMN2, MTIF2, CAPZA1, ATP9B, LARP1B, MRTFA, STYK1, PKM, HECTD4, SLC8A1, KIAA1549, UBASH3B, TCEA1, LRBA, NANS, SF3B3, ZMYND8, IGSF1, SPECC1,
STAU1, RNF38, PTK2, ACYP2, FOXJ3, MFN1, APAF1, KIFAP3, MED17, TMEM143, KLK7, ATG4B, EEF2K, AGAP3, TRA2B, TTC38, PCCA, TTF1, TTC1, SMAD3, ICE2, LRPPRC, ADAM10, WDFY3, DENND1A,
USP54, CCZ1, NTN1, SMG9, LRIG2, MORN1, RBBP5, TMEM120B, SH3D19, TMEM248, ARB2A, KEAP1, ALMS1, ASCC3, PRKCZ, ARHGAP29, USP43, METTL3, PARD3, ACACB, TPX2, TARBP1, GCN1, MTA3, AMBRA1,
FAM114A2, USP31, QSER1, RNF4, SYNRG, SLC4A1AP, TFE3, RPH3AL, TRAF3IP2, SNX1, PPP1R13L, LIN9, SLC44A3, KPNA1, CDC16, DYNLT1, DCUN1D4, PPP1R12C, FBXW8, ARFGEF1, POLH, PCSK6, VASP, QKI, PTP4A2,
WDR44, ARFGEF2, MPHOSPH9, SUGT1, PCMTD1, DTNB, PSMA7, GPATCH1, DDX42, HNRNPM, MAP3K5, ZNF318, PTPRM, LPGAT1, DIAPH3, COL4A5, NCKAP1, IPO7, MMS19, POMT2, NEK4, TGFBRAP1, IARS1, PDE8B, RANBP17,
SLC20A2, EIF3M, ORC4, RRP12, ZNF827, CCDC138, VPS13B, RBM5, CCDC126, RAB11FIP1, SHMT1, ANKRD26, ADAM32, PATJ, FKBP10, RAP1GAP2, SUZ12, OASL, TNPO1, RNF168, TCFL5, CASK, OXR1, WWC2, DHX34,
KANSL3, FBXW11, WDR26, LMBRD1, HGS, KIAA1217, PITPNB, UBR5, CTAGE1, TBC1D1, ARID5B, GMPS, STK4, VEZT, MGAT4A, MCM8, UBE3C, CCDC57, SEC22C, NPAS3, MTCL2, SPRED1, METAP2, PCGF5, NEK7,
SLTM, RHOT1, IGF2BP3, ZMYM4, KDM3A, DDX17, TTC13, FANCL, RNF169, PTPN12, SRBD1, HECTD1, EYA3, ATF6, ASAP2, RPS8, INO80, UQCRC2, ATP10D, PKN2, NOS1AP, UBE2Q2, CDC14A, LIMCH1, API5,
PECR, ATXN3, TECRL, DSTYK, FAM20B, PIAS1, FAM193B, CUL5, CGAS, GPATCH2, SLC4A7, ATAD2B, HERC2, RAB5A, SPG21, APBB2, MED12L, GALNS, GSK3B, SH3BP4, JADE1, CD99L2, TIMELESS, DHX32, JAK1,
PALB2, DCTN6, MSI2, LONP2, USP13, NARS2, MCM3, MED14, DENND4C, NDUFA10, TRNAU1AP, HNRNPA2B1, COX10, AP1S3, HOOK3, CDC73, RPS6KC1, MTMR3, CDK13, CLK1, NFAT5, TFCP2, RAP1GDS1, ARHGAP5, RNF115,
UTRN, ANAPC1, MRPL47, FBXL4, AFTPH, NCAPD3, FBXW4, MAPDA, PHKA2, ACBD6, FNBP1, SRGAP1, GFPT1, MIS18BP1, ZFHX3, MBNL3, THOC2, NALCN, PHKB, RNF8, ZC3H3, MTMR1, TFPI, MCUR1, AKT3,
GTF2IRD2B, HEATR5B, KHDC4, NDUFS1, NAA60, POLR2B, KTN1, ABHD2, BBS7, RSRC1, EXOC6B, DNAJB14, SUPT20H, QSOX1, ADSS2, PRIMPOL, THADA, EZR, ZBTB10, MYO5B, KDM5A, SNX11, MAEA, IFI30, PEDS1,
SYT17, ILRUN, IFT122, MNAT1, ATG2B, DENND6A, ACIN1, PUM3, USP4, MAML3, ANP32E, PPP6R2, TGS1, VPS33B, ECT2, CCNC, HELLS, MLH1, TECPR2, SNX13, EIF3H, UNKL, PHACTR2, DENND3, DLG1,
COL12A1, PGAP1, SDCCAG8, ARHGAP21, FAM177A1, NCOR2, FNBP1L, CERT1, FAM53B, ACSL3, TMEM181, NAMPT, SLC39A9, PDS5A, ETV6, RNMT, HAT1, TRIM33, NR2C2, TCP11L1, CEP350, CANX, TEX10, SETD3, ANO6,
CSGALNACT2, SNX29P2, BMP2K, GAPVD1, SAP130, RABGGTA, ROCK2, EEA1, UACA, RBL2, LIMK1, MYO3B, OTUD3, WDFY1, CHST11, FBXO11, CAMSAP1, PPP1R12B, TAF1, ATG5, YWHAE, INPP4B, DENND5B, NIBAN2, MON2,
MYSM1, TRAPPC11, PICALM, CRPPA, LMF1, EIF2AK1, ATP7A, IQGAP1, PPP4R3B, N4BP2L2, LRP5, ACACA, KATNIP, PACS1, ABR, NLRC5, EPS15, LRP11, MLF2, DEPDC5, RO60, TIMMDC1, GTF3C3, STAM2, CEP162,
RTN4, MARCHF6, VAPA, TAPT1, STK32C, ZSCAN26, ZWILCH, WEE1, PKP2, MRE11, CDK10, TBC1D4, ERAP1, KLHL2, LARP4, OCIAD1, CHD9, SH3KBP1, ESCO1, SRRM2, NPLOC4, ESF1, ETNK1, TCOF1, MRPL2,
CCNYL2, UMAD1, NDRG3, RANBP2, RNF19B, SNX5, LRRC49, COG3, INTS13, MAN2A1, BACH1, CLU, TEAD1, HTT, ASXL2, RNF10, WDR35, PPFIBP1, ATRX, RBM17, MGA, SUSD1, NVL, DNAH14, ABCC2,
TXNDC16, HENMT1, GSPT1, SPECC1L, UTP4, CARS2, PPM1G, BRCA2, COBLL1, PPID, POLE, SLC30A7, TOP2A, ZNF507, PIK3R3, ADAMTS6, CHST15, ECPAS, BANP, UBXN4, KLHL7, GOLGB1, PCNT, REV3L, SIN3A,
TRIP11, SLMAP, POLE2, MBTD1, SLC39A10, TP53BP2, SART3, FAM168B, NOL9, RBM47, HYCC1, KANSL1L, TMEM116, FBH1, ZNF362, RABGEF1, WDR11, PSPC1, GSDMC, HDAC4, DDX52, FNBP4, STAT6, SMAD4, CEP295,
RNF13, AKAP8L, DST, HYDIN, DHDDS, RNF24, PSMD5, KLHL27, AKAP13, CSTF3, SNAP47, PER3, AFF1, ANKRA2, TIPIN, VPS35, MICAL2, EIF4ENIF1, HIP1, NUP58, SLC5A6, MCCC2, CSE1L, EBP, TTI1,
NDFIP2, WWOX, GRIN2D, KDM3B, ARHGEF9, PDLIM5, AARS1, COG7, TUT4, UQCC1, SERINC3, PCM1, PHC3, PLXNA1, PLEKHA7, LRRC40, PTBP3, SNX4, WWC1, TMEM135, CYLD, IREB2, ANKHD1-EIF4EBP3, RAI1, SEPHS1,
CHD7, SEC24A, RIF1, ANKRD13C, ADAM17, OGA, UEVLD, CRELD1, PEAK1, SEC23B, FIP1L1, SFMBT2, ERLEC1, NUP42, ACAP2, PDHX, TTC3, ATF2, ATG7, RUVBL2, TNRC6B, KLHDC10, PPHLN1, PRIM2, DYNC1LI1,
LTBP1, HEATR1, CCSER2, TENT2, ZDHHC7, ARID2, IQCB1, PARP14, PTGES3, DENND1B, MAK, B4GALT6, IDH3G, SH3YL1, DGKD, CACTIN, CHD1L, DDX10, PDPK2P, PALLD, ANKH, TOP1, TFAM, IVD, AFF4,
GPHRB, SMARCC1, KITLG, UBE2G1, BRWD3, UBN2, CCT6A, NAA35, TRIO, FAM13B, FOXK1, CTAGE4, RPGRIP1L, GLCCI1, KDM8, SMAD5, PDE8A, ANKRD13A, DTWD1, MAGI3, ACADVL, PDIA3, MACF1, FGGY, EGFR,
NADK2, MATR3, FANCB, PLXNA2, ZBTB35, SERGEF, VAPB, STK11, CENPK, TBC1D9, MTOR, UHRF2, TUT7, MRPS6, SLC38A1, TM9SF2, ING5, CCDC148, RBM39, PDE4D, NOC3L, CHAF1A, OPA1, FCHSD2, EPB41,
NFATC3, PRUNE1, ZNF236, ATP2C1, SCCPDH, ARHGAP8, ARHGAP42, SLC35A3, CKAP5, UVSSA, NOM1, FANCI, RYK, MYO1D, TAMM41, DYNC1H1, CHD1, BTAF1, PALS1, CLHC1, APC, KIF2C, SPATS2L, CHD4, MAP3K2,
ITGB5, FN1, WBP2NL, KANSL1, TAOK1, APP, TASOR, ARAP2, APPL1, SEPTIN9, ZBTB24, TANC1, MDM2, BBS1, KBTBD2, KRIT1, CAPRIN1, DDI2, SYNJ1, PTPN4, FAM120A, DNA2, HDDC2, SGMS1, MKLN1,
RECQL4, ABCC5, CEP128, RERE, LTA4H, RTTN, EHMT1, ARHGEF28, DNAH11, NEK1, ARMC2, SCARB1, KANK2, MIA2, XPO1, TCTN2, KIF4A, NOL8, PRRC2B, CTTN, CEP192, MACC1, NCOA3, SEMA3C, NUP160,
KLHDC4, SULT2B1, RSRC2, ITFG1, FLVCR2, HACL1, RELCH, CTAGE9, MACO1, NUP98, APOOL, CEP250, RBM33, SEC23A, CDH2, SARS2, CCDC91, PRKAR2B, RC3H2, THSD4, EED, MAP3K13, TSPAN14, CEMIP2, RB1,
CALCOCO2, AFAP1, ZNF638, ZMYND11, WDR7, NBEAL1, TASP1, PIK3C3, BIRC8, RACK1, MYO5A, CCDC146, PAN3, PRPSAP1, YES1, TIMM23B, HBS1L, DOP1B, RXRA, IL1RAPL2, SNX30, PHF2, AP1B1, TUBGCP3, NFIC,
HPS5, CTDP1, PTPN14, UBAP2, RNASEH2B, ST3GAL3, TMCO4, CDIN1, DNMT1, DDX19B, PPP3CA, MDC1, BMPR2, EML5, MAP4K3, TAF1L, MYO1E, GARNL3, KIF24, SMG1, CCDC93, SOS1, GDA, RBM25, CNOT2,
SUPT3H, PHIP, CEP104, EIF3J, SMN1, EIF5B, AAGAB, ERO1A, CFAP44, POGZ, HEATR5A, SSH2, KIF15, DCTN2, ATAD2, MAPKAPK5, UBXN2A, DIAPH1, DNTTIP2, NUP54, GPR137B, CD2AP, XRN1, IFT88, REST,
TPP2, PIBF1, NUDT2, IQCK, YME1L1, NR2C1, XRRA1, SRSF4, CNOT6, ZNF512, GRAMD4, HERC4, PPP2R3A, MARCHF10, SHQ1, TBCE, TFAP2A, TRAPPC6B, EHBP1, EXOC6, TXNL1, MARCHF7, CAP2, NUMB, TBC1D23,
CPNE8, ZMYM5, ADAM9, TCHP, WRN, XRN2, MAT2B, ATIC, MTHFD1, SYNCRIP, AAK1, PHLPP2, KMT2C, EPN1, TRIM24, ERCC3, RREB1, LRP6, RAB11FIP5, SUCO, EXOC2, PSMB1, CTNND1, TEX9, VPS50,
SMYD4, IGF2R, SETBP1, LRRC39, DZIP3, RICTOR, TRA2A, KDM1A, SHROOM3, FAM135A, RAD9B, SNX29, ACLY, EIF2S3B, RGS10, BFAR, GPHRA, CLPX, GIGYF2, SNX14, MAP2K2, RFC1, RAP1B, SPAST, GTF2F2,
ESYT2, TNFRSF11A, FXR1, NHSL1, RBBP7, RAD18, ASCC2, AGL, ZNF451, EP300, DEK, SLC9D1, MNT, CPSF3, SLF2, RFWD3, DNAH5, RCL1, AZIN1, SLBP, SLC25A26, TMEM245, GOLGA4, FSCN1, NEK9,
FBXL13, LHFPL2, MROH1, FBXO34, AOPEP, USP6NL, POM121B, GPBP1, TSN, MRPL39, USP48, GRSF1, SENP6, SPICE1, CCAR1, SEC31A, LYRM1, ATXN10, PTPRS, ZDHHC21, DYM, AP3S1, NPM1, TBC1D12, METTL25,
LETMD1, CPT1A, KIZ, ATR, AGFG1, SPATA7, AGO3, AGPS, ARF3, ZMYM2, ACTR2, SENP2, NDE1, TBC1D31, SETD5, NUP153, RAB6A, MIPOL1, CCDC18, HAL, UGDH, CNTLN, WASHC2A, COX5A, NFATC2,
SCAPER, DERL1, CTAGE6, SLC25A13, KYNU, TMEM44, HIPK3, PBRM1, ASCC1, RUFY1, KDM4B, PNPT1, RABEP1, TRIM66, PRORP, PCCB, GPLD1, CCDC24, PPWD1, CSNK1G1, FGD6, CHKA, ABLIM3, RABGAP1, PPA2,
UBE2D2, MDN1, MYO9A, KIAA1328, ITCH, USP10, EARS2, CCNYL1, CRBN, NUP133, SLC30A9, CDK17, KDM6A, TUBGCP4, IPO11, SYDE2, SCMH1, YLPM1, ZDHHC20, ENAH, XYLB

Gene list: PMC10357880-13048 2023 1170 MOESM1 ESM.xlsx-down T1 Vs NC-Unnamed 2
Study: PMC10357880
